Organism: Macaca mulatta
Source: Gene Ontology annotations
Aspect: biological process
Evidence codes: IEA electronic annotation

Genes annotated directly (3):
- CTH (cystathionine gamma-lyase): involved in, IEA
- MPST (mercaptopyruvate sulfurtransferase): involved in, IEA
- PAPSS2 (3'-phosphoadenosine 5'-phosphosulfate synthase 2): involved in, IEA

GO term: hydrogen sulfide biosynthetic process
The chemical reactions and pathways resulting in the formation of hydrogen sulfide, H2S.
Identifier: GO:0070814
Synonyms: hydrogen sulfide anabolism; hydrogen sulfide biosynthesis; hydrogen sulfide formation; hydrogen sulfide synthesis; hydrogen sulphide biosynthesis; hydrogen sulphide biosynthetic process
Parent terms: is a sulfur compound biosynthetic process; is a hydrogen sulfide metabolic process
